Transcription factor: Magi1 (membrane associated guanylate kinase, WW and PDZ domain containing 1)
Organism: Mus musculus
Source: TFLink, small- and large-scale evidence (part 2 of 3)

Targets, continued:
Gm42688, Gm42791, Gm42878, Gm42957, Gm43552, Gm43720, Gm43738, Gm49342, Gm49486, Gm5113, Gm5148, Gm527, Gm5444, Gm5464, Gm5468, Gm5475, Gm5617, Gm6658, Gm7008, Gm867, Gm9776, Gm9925, Gm9945, Gm9949, Gm9955,
Gm9958, Gm9978, Gmcl1, Gmds, Gmeb1, Gmeb2, Gmfb, Gmfg, Gmip, Gmnn, Gmppb, Gmpr, Gmps, Gna11, Gna12, Gna13, Gnai1, Gnai2, Gnai3, Gnao1, Gnas, Gnaz, Gnb1, Gnb1l, Gnb2,
Gnb4, Gng5, Gng8, Gnl1, Gnl3, Gnl3l, Gnpat, Gnpda1, Gnpda2, Gnpnat1, Gnptab, Gnptg, Gns, Golga1, Golga2, Golga3, Golga4, Golga5, Golga7, Golgb1, Golm2, Golph3, Golt1b, Gon7, Gopc,
Gorab, Gorasp2, Gosr1, Gosr2, Got1, Got2, Gpaa1, Gpalpp1, Gpam, Gpank1, Gpat3, Gpat4, Gpatch1, Gpatch11, Gpatch2, Gpatch2l, Gpatch3, Gpatch4, Gpatch8, Gpbp1, Gpbp1l1, Gpc1, Gpc2, Gpc4, Gpcpd1,
Gpd1l, Gpd2, Gphn, Gphr, Gpi1, Gpkow, Gpn2, Gpn3, Gpnmb, Gpr107, Gpr108, Gpr135, Gpr137, Gpr137c, Gpr143, Gpr146, Gpr153, Gpr155, Gpr157, Gpr160, Gpr176, Gpr180, Gpr19, Gpr20, Gpr3,
Gpr4, Gpr45, Gprasp1, Gprc5a, Gprc5c, Gprin1, Gps2, Gpsm1, Gpsm2, Gpt2, Gpx1, Gpx4, Gramd1a, Gramd1b, Gramd4, Grb10, Grb2, Grhl1, Gria2, Grid1, Grid2ip, Grik3, Grik4, Grin1, Grin2a,
Grin2b, Grip1, Grk3, Grk4, Grk6, Grm4, Grm8, Grn, Grpel1, Grpel2, Grsf1, Grtp1, Gsdmd, Gse1, Gsk3a, Gsk3b, Gskip, Gspt1, Gss, Gstcd, Gstk1, Gstm1, Gstm4, Gsto1, Gsto2,
Gstp3, Gstt2, Gstz1, Gsx1, Gtf2a1, Gtf2a2, Gtf2b, Gtf2e1, Gtf2e2, Gtf2f1, Gtf2f2, Gtf2h1, Gtf2h3, Gtf2h4, Gtf2h5, Gtf2i, Gtf3a, Gtf3c1, Gtf3c2, Gtf3c3, Gtf3c4, Gtf3c5, Gtpbp1, Gtpbp10, Gtpbp2,
Gtpbp3, Gtpbp4, Gtpbp6, Gtpbp8, Gtse1, Gucd1, Guf1, Guk1, Gulp1, Gusb, Gxylt1, Gys1, Gzf1, H13, H1f0, H1f1, H1f2, H1f4, H1f5, H2-DMb2, H2-K1, H2-M3, H2-Q4, H2ac10, H2ac11,
H2ac12, H2ac13, H2ac15, H2ac20, H2ac21, H2ac22, H2ac23, H2ac4, H2ac6, H2ac7, H2ac8, H2aj, H2ax, H2az1, H2az2, H2bc12, H2bc14, H2bc21, H2bc22, H2bc3, H2bc4, H2bc7, H2bc9, H3-3a, H3c1,
H3c2, H4c1, H6pd, Habp4, Hacd1, Hacd2, Hacd3, Hacd4, Hace1, Hacl1, Hacl2, Hadh, Hadha, Hadhb, Hagh, Haghl, Hal, Hap1, Hapln4, Harbi1, Hars1, Hars2, Haspin, Hat1, Haus1,
Haus2, Haus3, Haus4, Haus5, Haus6, Haus8, Hax1, Hbegf, Hbp1, Hbs1l, Hccs, Hcfc2, Hck, Hdac1, Hdac10, Hdac4, Hdac5, Hdac6, Hdac7, Hddc2, Hdgf, Hdgfl2, Hdhd2, Hdhd3, Hdhd5,
Hdlbp, Heatr1, Heatr3, Heatr5a, Heatr5b, Heatr6, Hectd1, Hectd3, Hectd4, Hecw2, Heg1, Helb, Hells, Helq, Hemk2, Henmt1, Hepacam2, Herc1, Herc2, Herc3, Herc4, Herpud1, Herpud2, Hes1, Hes5,
Hes6, Hexa, Hexb, Hexd, Hexim1, Hexim2, Hey2, Heyl, Hfm1, Hgh1, Hgs, Hgsnat, Hhatl, Hhex, Hhip, Hibadh, Hibch, Hic1, Hic2, Hif1a, Hif1an, Hif3a, Hikeshi, Hilpda, Hinfp,
Hint1, Hint2, Hint3, Hip1, Hip1r, Hipk1, Hipk2, Hipk3, Hira, Hirip3, Hist1h2ap, Hivep2, Hivep3, Hjurp, Hk2, Hk3, Hlf, Hltf, Hlx, Hmbox1, Hmbs, Hmces, Hmcn2, Hmg20a, Hmg20b,
Hmga1, Hmga2, Hmgb1, Hmgb2, Hmgcl, Hmgcr, Hmgcs1, Hmgn1, Hmgn2, Hmgxb3, Hmmr, Hmox1, Hmox2, Hmx1, Hnf1b, Hnrnpa0, Hnrnpa1, Hnrnpa2b1, Hnrnpa3, Hnrnpc, Hnrnpd, Hnrnpdl, Hnrnpf, Hnrnph1, Hnrnph2,
Hnrnph3, Hnrnpk, Hnrnpl, Hnrnpll, Hnrnpm, Hnrnpr, Hnrnpu, Hnrnpul1, Hnrnpul2, Homer1, Homer3, Hook1, Hook2, Hook3, Hormad1, Hoxa1, Hoxa11, Hoxa4, Hoxa5, Hoxa6, Hoxb13, Hoxb7, Hoxb9, Hoxc13, Hoxd13,
Hoxd8, Hp1bp3, Hpca, Hpcal1, Hpf1, Hpn, Hps1, Hps3, Hps4, Hps5, Hpse, Hras, Hrh1, Hrh3, Hrob, Hs1bp3, Hs2st1, Hs3st6, Hs6st1, Hsbp1, Hscb, Hsd11b2, Hsd17b10, Hsd17b11, Hsd17b12,
Hsd17b14, Hsd17b4, Hsd17b7, Hsd3b7, Hsdl1, Hsdl2, Hsf1, Hsf2, Hsf2bp, Hsf4, Hsf5, Hsp90aa1, Hsp90ab1, Hsp90b1, Hspa14, Hspa1a, Hspa1b, Hspa1l, Hspa2, Hspa4, Hspa4l, Hspa5, Hspa8, Hspa9, Hspb1,
Hspb6, Hspbap1, Hspbp1, Hspd1, Hspe1, Hspg2, Hsph1, Htatip2, Htatsf1, Htra2, Hunk, Huwe1, Hvcn1, Hyal2, Hyal3, Hycc1, Hycc2, Hyi, Hyls1, Hyou1, Hypk, Iah1, Iars1, Iars2, Iba57,
Ibtk, Ica1l, Icam1, Ice1, Ice2, Icmt, Icosl, Id2, Id4, Idh1, Idh2, Idh3a, Idh3b, Idh3g, Idi1, Idua, Ier2, Ier3, Ier3ip1, Ier5, Ier5l, Iffo2, Ifi30, Ifi35, Ifnar1,
Ifnar2, Ifngr1, Ifngr2, Ifnlr1, Ifrd1, Ifrd2, Ift122, Ift140, Ift172, Ift20, Ift25, Ift27, Ift38, Ift46, Ift52, Ift54, Ift56, Ift57, Ift70a1, Ift80, Ift88, Igdcc3, Igf2, Igf2bp1, Igf2bp3,
Igf2r, Igfbp3, Igfbp4, Ighmbp2, Iglon5, Igsf11, Igsf23, Igsf3, Igsf6, Igsf8, Igsf9, Igsf9b, Ik, Ikbip, Ikbkg, Ikzf2, Ikzf3, Ikzf5, Il10rb, Il11ra1, Il17rd, Il1r2, Il3ra, Il4i1, Il6ra,
Il6st, Il7r, Ilf2, Ilf3, Ilk, Ilkap, Ilrun, Immp1l, Immt, Imp4, Impa2, Impdh1, Impdh2, Ina, Inafm1, Inafm2, Inava, Inca1, Incenp, Inf2, Ing1, Ing2, Ing3, Ing4, Ing5,
Inhca, Inip, Inka1, Inka2, Ino80b, Ino80c, Ino80e, Inpp1, Inpp4a, Inpp4b, Inpp5d, Inpp5f, Inpp5k, Inppl1, Insig1, Insig2, Insl6, Insm1, Insr, Ints1, Ints10, Ints11, Ints12, Ints13, Ints14,
Ints2, Ints3, Ints4, Ints5, Ints6, Ints7, Ints9, Invs, Ip6k1, Ip6k2, Ipmk, Ipo11, Ipo13, Ipo4, Ipo5, Ipo7, Ipo8, Ipo9, Ipp, Ippk, Iqank1, Iqcb1, Iqcc, Iqce, Iqcg,
Iqch, Iqck, Iqgap1, Iqgap2, Iqsec1, Irag2, Irak1bp1, Irak2, Irak3, Irak4, Ireb2, Irf1, Irf2, Irf2bp1, Irf2bp2, Irf2bpl, Irf3, Irf5, Irf6, Irf8, Irf9, Irgm2, Irgq, Irs2, Irs3,
Irx2, Irx3, Isca1, Isca2, Iscu, Isg20l2, Islr2, Ism1, Ism2, Isoc2a, Ist1, Isy1, Itch, Itfg1, Itga6, Itgb1, Itgb1bp1, Itgb3, Itgb3bp, Itgb4, Itih5, Itm2b, Itm2c, Itpa, Itpk1,
Itpkb, Itpkc, Itpr1, Itpr3, Itprid2, Itprip, Ivns1abp, Iws1, Izumo4, Jade2, Jade3, Jag1, Jag2, Jak1, Jak2, Jak3, Jakmip1, Jam2, Jarid2, Jcad, Jkamp, Jmjd1c, Jmjd4, Jmjd6, Jmjd7,
Jmjd8, Jmy, Josd1, Josd2, Jpt1, Jpt2, Jrk, Jtb, Jun, Junb, Jund, Jup, Kank1, Kank2, Kank3, Kank4, Kansl1, Kansl2, Kansl3, Kars1, Kat14, Kat5, Kat6a, Kat6b, Kat7,
Kat8, Katna1, Katnal1, Katnal2, Katnb1, Katnbl1, Katnip, Kazald1, Kazn, Kbtbd11, Kbtbd12, Kbtbd2, Kbtbd4, Kbtbd6, Kbtbd7, Kbtbd8, Kcna3, Kcnab1, Kcnab2, Kcnb1, Kcnb2, Kcnc1, Kcnd1, Kcnd3, Kcng1,
Kcng3, Kcnh3, Kcnh6, Kcnh7, Kcnip2, Kcnip3, Kcnj10, Kcnj12, Kcnj2, Kcnj4, Kcnk12, Kcnk5, Kcnk6, Kcnma1, Kcnn1, Kcnn2, Kcnq1, Kcnq2, Kcnq4, Kcnq5, Kcns3, Kcnt1, Kcnt2, Kctd1, Kctd10,
Kctd12, Kctd13, Kctd18, Kctd19, Kctd2, Kctd20, Kctd21, Kctd3, Kctd5, Kctd6, Kctd7, Kdelr1, Kdelr2, Kdelr3, Kdf1, Kdg4, Kdm1a, Kdm1b, Kdm2b, Kdm3a, Kdm4a, Kdm4c, Kdm4d, Kdm5a, Kdm5b,
Kdm5c, Kdm6a, Kdm7a, Kdm8, Kdr, Keap1, Khdc4, Khdrbs1, Khdrbs3, Khk, Khnyn, Khsrp, Kiaa0100, Kiaa0895, Kiaa1522, Kidins220, Kif11, Kif13b, Kif14, Kif15, Kif16b, Kif17, Kif18a, Kif18b, Kif19a,
Kif1c, Kif20a, Kif20b, Kif21b, Kif23, Kif24, Kif26a, Kif2a, Kif2c, Kif3a, Kif3b, Kif5b, Kif7, Kif9, Kifap3, Kifbp, Kifc1, Kifc2, Kifc3, Kifc5b, Kin, Kit, Kitl, Kiz, Klc1,
Klc2, Klc3, Klf10, Klf11, Klf13, Klf15, Klf16, Klf2, Klf3, Klf4, Klf7, Klf9, Klhdc1, Klhdc10, Klhdc2, Klhdc3, Klhdc4, Klhdc8b, Klhl10, Klhl11, Klhl12, Klhl15, Klhl18, Klhl2, Klhl21,
Klhl22, Klhl24, Klhl25, Klhl26, Klhl28, Klhl35, Klhl36, Klhl7, Klhl8, Klhl9, Klk8, Kmt2a, Kmt2b, Kmt2e, Kmt5a, Kmt5b, Kmt5c, Knl1, Knop1, Knstrn, Kntc1, Kpna1, Kpna2, Kpna3, Kpna6,
Kpnb1, Kptn, Krabd3, Krcc1, Kremen1, Kremen2, Kri1, Krit1, Krr1, Krtcap2, Krtcap3, Ksr1, Kti12, Kxd1, Kyat1, Kyat3, L1td1, L2hgdh, L3hypdh, L3mbtl1, L3mbtl2, L3mbtl3, Lacc1, Lactb, Lactb2,
Lama1, Lama5, Lamb1, Lamc1, Lamp1, Lamtor1, Lamtor2, Lamtor3, Lamtor4, Lamtor5, Lancl1, Lancl2, Lancl3, Lap3, Laptm4a, Laptm4b, Large1, Large2, Larp1, Larp1b, Larp4, Larp4b, Larp7, Lars1, Lasp1,
Lat2, Lats1, Lats2, Lbh, Lbhd1, Lbr, Lbx1, Lca5, Lca5l, Lck, Lclat1, Lcmt2, Lcor, Lcorl, Lcp1, Ldaf1, Ldah, Ldb1, Ldha, Ldhal6b, Ldlrad3, Ldlrad4, Ldlrap1, Lef1, Lefty1,
Lekr1, Lemd2, Lemd3, Leng8, Leo1, Leprot, Letm2, Letmd1, Lfng, Lgals12, Lgals3, Lgals3bp, Lgals7, Lgals8, Lgals9, Lgalsl, Lgi2, Lgmn, Lhfpl2, Lhfpl5, Lhfpl7, Lhpp, Lhx1, Lhx4, Lhx5,
Lias, Lig1, Lig3, Lig4, Lima1, Limd2, Limk1, Limk2, Lims1, Lin28a, Lin37, Lin52, Lin54, Lin7b, Lin9, Lingo1, Lins1, Lipa, Lipe, Liph, Litaf, Llgl1, Llgl2, Llph, Lman1,
Lman2, Lmbr1, Lmbr1l, Lmbrd2, Lmcd1, Lmf1, Lmf2, Lmln, Lmna, Lmnb1, Lmo2, Lmo4, Lmtk2, Lmtk3, Lmx1a, Lnpep, Lnpk, Lnx2, Lonp1, Lonp2, Lonrf1, Lonrf2, Loxl3, Loxl4, Lpar1,
Lpar2, Lpar5, Lpcat1, Lpcat2, Lpcat3, Lpcat4, Lpgat1, Lpin1, Lpin2, Lpp, Lrba, Lrch3, Lrch4, Lrfn1, Lrfn4, Lrfn5, Lrif1, Lrig1, Lrig2, Lrig3, Lrmda, Lrp1, Lrp11, Lrp12, Lrp4,
Lrp5, Lrp6, Lrpap1, Lrpprc, Lrr1, Lrrc1, Lrrc10b, Lrrc14, Lrrc20, Lrrc24, Lrrc25, Lrrc27, Lrrc28, Lrrc3, Lrrc31, Lrrc36, Lrrc4, Lrrc40, Lrrc41, Lrrc42, Lrrc45, Lrrc46, Lrrc47, Lrrc49, Lrrc51,
Lrrc56, Lrrc57, Lrrc58, Lrrc59, Lrrc61, Lrrc63, Lrrc73, Lrrc75a, Lrrc8a, Lrrc8b, Lrrc8d, Lrrc9, Lrrfip1, Lrrfip2, Lrrn1, Lrrn4cl, Lrsam1, Lrwd1, Lsg1, Lsm1, Lsm10, Lsm11, Lsm14a, Lsm14b, Lsm2,
Lsm3, Lsm4, Lsm5, Lsm6, Lsm7, Lsm8, Lsr, Lss, Lst1, Lta4h, Ltbp4, Ltbr, Ltn1, LTO1, Ltv1, Luc7l, Luc7l2, Luzp1, Lvrn, Ly6e, Ly6g6e, Lyar, Lypla1, Lyplal1, Lyrm1,
Lyrm4, Lyrm7, Lyrm9, Lyset, Lysmd1, Lysmd2, Lysmd3, Lyst, Lzic, Lztfl1, Lztr1, Lzts2, Lzts3, M6pr, Maco1, Macrod2, Macroh2a1, Mad1l1, Mad2l1, Mad2l1bp, Mad2l2, Madcam1, Madd, Maea, Mael,
Maf, Maf1, Mafa, Mafb, Maff, Mafg, Mafk, Mageb3, Maged1, Maged2, Mageh1, Magi1, Magi3, Magoh, Maip1, Mak16, Malsu1, Malt1, Mamdc4, Maml1, Maml3, Mamstr, Man1a2, Man1b1, Man1c1,
Man2b1, Man2b2, Man2c1, Manbal, Manea, Maneal, Manf, Map10, Map1lc3a, Map1lc3b, Map1s, Map2, Map2k1, Map2k2, Map2k3, Map2k4, Map2k5, Map2k6, Map2k7, Map3k1, Map3k10, Map3k11, Map3k12, Map3k14, Map3k2,
Map3k20, Map3k3, Map3k4, Map3k5, Map3k7, Map3k8, Map3k9, Map4, Map4k1, Map4k2, Map4k4, Map4k5, Map7d1, Map7d2, Mapda, Mapk1, Mapk11, Mapk13, Mapk14, Mapk15, Mapk1ip1, Mapk1ip1l, Mapk3, Mapk6, Mapk7,
Mapk8, Mapk8ip2, Mapk8ip3, Mapk9, Mapkap1, Mapkapk2, Mapkapk5, Mapkbp1, Mapre1, Mapre2, Mapre3, Mapt, Marchf11, Marchf2, Marchf3, Marchf6, Marchf7, Marchf8, Marchf9, Marcks, Marf1, Mark2, Mark3, Mark4, Mars1,
Mars2, Marveld1, Marveld2, Marveld3, Maskbp3, Mast1, Mast2, Mast3, Mast4, Mastl, Mat2b, Matcap1, Matn1, Matn2, Matr3, Mau2, Mavs, Max, Mbd2, Mbd3, Mbd4, Mbd5, Mbd6, Mbip, Mblac1,
Mblac2, Mbnl2, Mbnl3, Mboat2, Mboat7, Mbp, Mbtd1, Mbtps1, Mcam, Mcat, Mcc, Mccc1, Mccc2, Mcee, Mcf2, Mcf2l, Mcfd2, Mcl1, Mcm2, Mcm3ap, Mcm4, Mcm6, Mcm7, Mcm8, Mcmbp,
Mcoln1, Mcoln3, Mcph1, Mcrip1, Mcrs1, Mcts1, Mcts2, Mcu, Mcur1, Mdc1, Mdfi, Mdga1, Mdh1, Mdh1b, Mdh2, Mdk, Mdm2, Mdm4, Mdn1, Mdp1, Me2, Mea1, Meaf6, Mecp2, Mecr,
Med1, Med10, Med11, Med12, Med12l, Med13, Med13l, Med14, Med15, Med16, Med17, Med18, Med19, Med20, Med21, Med22, Med24, Med25, Med26, Med27, Med28, Med29, Med30, Med31, Med4,
Med6, Med8, Med9, Mef2a, Mef2d, Megf6, Megf8, Megf9, Meig1, Meiob, Meioc, Meiosin, Meis2, Meis3, Melk, Memo1, Men1, Mepce, Mertk, Mesd, Met, Metap1, Metap1d, Metap2, Metrnl,
Mettl1, Mettl13, Mettl14, Mettl15, Mettl17, Mettl18, Mettl2, Mettl21a, Mettl22, Mettl23, Mettl25, Mettl25b, Mettl26, Mettl28, Mettl3, Mettl4, Mettl5, Mettl6, Mettl8, Mex3a, Mex3b, Mex3c, Mex3d, Mfap1a, Mfap1b,
Mfap3, Mfap3l, Mff, Mfhas1, Mfn1, Mfn2, Mfsd1, Mfsd11, Mfsd12, Mfsd2b, Mfsd8, Mga, Mgat1, Mgat2, Mgat3, Mgat4a, Mgat5, Mgme1, Mgmt, Mgrn1, Mgst1, Mgst3, Mia2, Mia3, Mib1,
Mib2, Mical1, Mical2, Micall2, Micos13, Micu1, Micu2, Mid1ip1, Mideas, Midn, Mief1, Mief2, Mien1, Mier1, Mier2, Mier3, Mif4gd, Miga2, Miip, Mims2, Mindy1, Mindy2, Mindy3, Mink1, Mios,
Mipep, Mipol1, Mis12, Mis18a, Mis18bp1, Misp3, Mitd1, Mitf, Mix23, Mki67, Mkks, Mknk1, Mknk2, Mkrn1, Mkrn2, Mks1, Mkx, Mlec, Mlf2, Mlh1, Mlh3, Mllt1, Mllt11, Mllt3, Mlxip,
Mlycd, Mmaa, Mmab, Mmachc, Mmadhc, Mmd, Mmgt2, Mmp11, Mms19, Mms22l, Mmut, Mn1, Mnat1, Mnd1, Mnt, Mnx1, Moap1, Mob1a, Mob1b, Mob2, Mob3a, Mob3c, Mob4, Mobp, Mocs1,
Mocs2, Mocs3, Mok, Mon1b, Mon2, Morc3, Morf4l1, Morf4l2, Morn1, Morn2, Morn5, Mospd3, Mov10, Mpc1, Mpc2, Mpdu1, Mpdz, Mpg, Mphosph10, Mphosph6, Mphosph8, Mphosph9, Mplkip, Mpnd, Mpp2,
Mpp3, Mpp7, Mprip, Mpst, Mpv17, Mpv17l, Mpv17l2, Mpz, Mpzl1, Mpzl3, Mre11a, Mreg, Mrfap1, Mrgbp, Mri1, Mrm1, Mrm2, Mrm3, Mrnip, Mroh1, Mroh8, Mrpl1, Mrpl10, Mrpl11, Mrpl12,
Mrpl13, Mrpl14, Mrpl15, Mrpl16, Mrpl17, Mrpl18, Mrpl19, Mrpl2, Mrpl20, Mrpl21, Mrpl22, Mrpl23, Mrpl28, Mrpl30, Mrpl32, Mrpl34, Mrpl35, Mrpl36, Mrpl37, Mrpl38, Mrpl39, Mrpl4, Mrpl40, Mrpl42, Mrpl43,
Mrpl44, Mrpl45, Mrpl46, Mrpl48, Mrpl49, Mrpl51, Mrpl52, Mrpl55, Mrpl57, Mrpl58, Mrpl9, Mrps10, Mrps11, Mrps12, Mrps14, Mrps16, Mrps17, Mrps18a, Mrps18b, Mrps18c, Mrps2, Mrps21, Mrps23, Mrps24, Mrps27,
Mrps28, Mrps30, Mrps31, Mrps33, Mrps35, Mrps5, Mrps6, Mrps7, Mrps9, Mrrf, Mrs2, Mrtfa, Mrto4, Ms4a4a, Ms4a6b, Msantd2, Msh2, Msh3, Msh5, Msh6, Msi1, Msi2, Msl1, Msl2, Msmo1,
Msrb1, Msrb2, Mst1r, Msto1, Msx3, Mt1, Mt2, Mta1, Mta3, Mtap, Mtarc2, Mtbp, Mtch1, Mtch2, Mtdh, Mterf3, Mterf4, Mtf1, Mtf2, Mtfr1l, Mtfr2, Mtg1, Mtg2, Mthfd1, Mthfr,
Mthfsd, Mtif2, Mtln, Mtm1, Mtmr10, Mtmr12, Mtmr14, Mtmr2, Mtmr3, Mtmr4, Mtmr6, Mtmr7, Mtmr9, Mtnap1, Mto1, Mtpap, Mtpn, Mtres1, Mtrex, Mtrf1l, Mtrr, Mttp, Mturn, Mtus1, Mtx1,
Mtx2, Mul1, Mus81, Mutyh, Mvb12a, Mvd, Mvk, Mvp, Mxd1, Mxd3, Mxd4, Mxi1, Myadm, Myb, Mybbp1a, Mybl2, Mybpc2, Mycbp, Mycbp2, Mycl, Mydgf, Myg1, Myh10, Myh14, Myh9,
Myl12a, Myl12b, Myl4, Myl6, Myl6b, Myl9, Mylip, Mylpf, Mymx, Mynn, Myo10, Myo18a, Myo19, Myo1c, Myo1d, Myo1g, Myo1h, Myo5a, Myo6, Myo7a, Myo9a, Myo9b, Mypop, Myrip, Mysm1,
Mzf1, Mzt1, Mzt2, N4bp1, N4bp2, N4bp2l2, N4bp3, Naa10, Naa12, Naa15, Naa16, Naa20, Naa25, Naa30, Naa35, Naa38, Naa40, Naa50, Naa60, Nab1, Nab2, Nabp1, Nabp2, Nadk, Nadk2,
Nadsyn1, Nae1, Naga, Nagk, Naglu, Nagpa, Nampt, Nanog, Nanp, Nap1l1, Nap1l4, Napa, Napb, Napepld, Napg, Naprt, Narf, Nars1, Nars2, Nat10, Nat8f1, Nat8l, Nat9, Natd1, Nav2,
Naxd, Naxe, Nbas, Nbea, Nbeal1, Nbeal2, Nbn, Nbr1, Ncald, Ncam1, Ncan, Ncapd2, Ncapg, Ncapg2, Ncaph, Ncaph2, Ncbp1, Ncbp2, Ncbp2as2, Ncbp3, Ncdn, Ncf1, Ncf4, Nck1, Nckap1l,
Nckipsd, Ncln, Ncoa1, Ncoa4, Ncoa5, Ncoa6, Ncoa7, Ncor2, Ncs1, Ncstn, Ndc1, Ndc80, Nde1, Ndel1, Ndfip1, Ndfip2, Ndor1, Ndrg1, Ndrg3, Ndrg4, Ndufa10, Ndufa11, Ndufa12, Ndufa13, Ndufa2,
Ndufa3, Ndufa5, Ndufa6, Ndufa7, Ndufa8, Ndufa9, Ndufab1, Ndufaf1, Ndufaf2, Ndufaf3, Ndufaf4, Ndufaf5, Ndufaf7, Ndufaf8, Ndufb10, Ndufb2, Ndufb3, Ndufb4, Ndufb5, Ndufb6, Ndufb7, Ndufb8, Ndufb9, Ndufc1, Ndufs1,
Ndufs2, Ndufs3, Ndufs4, Ndufs5, Ndufs6, Ndufs7, Ndufs8, Ndufv1, Ndufv2, Nebl, Necab2, Necap1, Necap2, Nectin1, Nectin2, Nectin3, Nedd1, Nedd4, Nedd9, Nefl, Neil1, Neil2, Neil3, Nek1, Nek2,
Nek4, Nek7, Nek8, Nek9, Nelfa, Nelfcd, Nelfe, Nell1, Nemf, Nemp1, Nemp2, Nes, Neu1, Neu3, Neurl1a, Neurl2, Neurl3, Neurl4, Neurod1, Neurog1, Nf1, Nf2, Nfam1, Nfasc, Nfat5,
Nfatc2, Nfatc2ip, Nfatc3, Nfe2l1, Nfe2l2, Nfe2l3, Nfia, Nfib, Nfic, Nfix, Nfkbib, Nfkbid, Nfkbil1, Nfkbiz, Nfrkb, Nfs1, Nfu1, Nfx1, Nfxl1, Nfya, Nfyb, Nfyc, Ngdn, Ngly1, Ngrn,
Nherf1, Nhlrc1, Nhlrc2, Nhlrc3, Nhp2, Niban2, Nicn1, Nicol1, Nif3l1, Nin, Ninj1, Ninl, Nip7, Nipa2, Nipbl, Nipsnap1, Nipsnap2, Nipsnap3b, Nisch, Nit1, Nit2, Nkap, Nkapd1, Nkd1, Nkiras1,
Nkiras2, Nkrf, Nktr, Nkx2-9, Nkx6-2, Nle1, Nlgn2, Nlk, Nln, Nmbr, Nmd3, Nme1, Nme2, Nme5, Nme6, Nme7, Nmnat1, Nmnat3, Nmt1, Nmt2, Nnmt, Noa1, Noazfp, Nob1, Noc2l,
Noc3l, Noc4l, Noct, Nog, Nol10, Nol11, Nol12, Nol4, Nol4l, Nol6, Nol8, Nol9, Nolc1, Nom1, Nomo1, Nono, Nop10, Nop14, Nop16, Nop2, Nop53, Nop56, Nop58, Nop9, Nopchap1,
Nosip, Notch1, Notch4, Notum, Noxo1, Npas1, Npat, Npc1, Npc2, Npcd, Npdc1, Nphp3, Nphp4, Nploc4, Npm1, Npm3, Nppb, Npr2, Nprl2, Nprl3, Nptn, Nptx2, Nqo1, Nr1d1, Nr1d2,
Nr1h2, Nr1h3, Nr2c1, Nr2c2, Nr2c2ap, Nr2f1, Nr2f6, Nr3c2, Nr4a1, Nr4a2, Nr5a2, Nr6a1, Nradd, Nras, Nrbf2, Nrbp1, Nrcam, Nrdc, Nrde2, Nrep, Nrf1, Nrg4, Nrip3, Nrp1, Nrp2,
Nrros, Nrxn2, Nrxn3, Nsd2, Nsd3, Nsf, Nsfl1c, Nsl1, Nsmce1, Nsmce2, Nsmce3, Nsmce4a, Nsmf, Nsrp1, Nsun2, Nsun3, Nsun4, Nsun6, Nt5c, Nt5c2, Nt5c3, Nt5c3b, Nt5dc3, Nt5e, Nt5m,
Ntan1, Ntaq1, Nthl1, Ntmt1, Ntn1, Ntn3, Ntpcr, Ntrk1, Ntrk2, Ntrk3, Nuak1, Nuak2, Nub1, Nubp1, Nubp2, Nucb1, Nucb2, Nucks1, Nucleolin, Nudcd1, Nudcd2, Nudt1, Nudt14, Nudt16, Nudt16l1,
Nudt17, Nudt19, Nudt2, Nudt21, Nudt3, Nudt4, Nudt5, Nudt6, Nudt7, Nudt8, Nudt9, Nuf2, Nufip1, Numb, Numbl, Nup107, Nup133, Nup153, Nup155, Nup188, Nup205, Nup210, Nup214, Nup35, Nup37,
Nup42, Nup43, Nup50, Nup54, Nup58, Nup85, Nup88, Nup93, Nusap1, Nutf2, Nvl, Nxf1, Nxt1, Nyap1, Oard1, Oat, Oaz2, Obi1, Obsl1, Ocel1, Ociad1, Ociad2, Odad1, Odad3, Odad4,
Odc1, Odf2, Odf2l, Odr4, Oga, Ogdh, Ogdhl, Ogfod1, Ogfod2, Ogfr, Ogg1, Ogt, Oip5, Ola1, Olfml2a, Olfml3, Olig1, Oma1, Onecut1, Opa1, Opa3, Oplah, Opn3, Oprd1, Optc,
Orai1, Orai2, Orai3, Orc1, Orc2, Orc3, Orc4, Orc5, Ormdl1, Ormdl2, Ormdl3, Os9, Osbp, Osbp2, Osbpl10, Osbpl11, Osbpl1a, Osbpl2, Osbpl3, Osbpl5, Osbpl7, Osbpl8, Osbpl9, Oser1, Osgep,
Osgepl1, Osgin2, Osm, Osr2, Ost4, Ostc, Ostm1, Otub1, Otub2, Otud1, Otud3, Otud4, Otud5, Otud6b, Otud7b, Otulin, Otx1, Ovca2, Ovol1, Oxa1l, Oxld1, Oxnad1, Oxr1, Oxsm, Oxsr1,
Oxtr, P2rx4, P2rx7, P2ry14, P2ry6, P3h1, P4ha1, P4ha2, P4hb, Pa2g4, Pabir1, Pabir2, Pabpc1, Pabpn1, Pacc1, Pacrg, Pacrgl, Pacs1, Pacs2, Pacsin1, Padi2, Padi3, Padi6, Paf1, Pafah1b1,
Pafah1b2, Pafah1b3, Pafah2, Pag1, Pagr1a, Pagr1b, Paics, Paip1, Paip2, Paip2b, Pak1ip1, Pak2, Pak4, Pak5, Pakap, Palb2, Palm3, Pam, Pam16, Pan2, Pan3, Pank1, Pank2, Pank3, Pank4,
Paox, Papola, Papolb, Papolg, Papss1, Paqr3, Paqr5, Paqr7, Paqr8, Paqr9, Pard3, Pard6a, Pard6b, Parg, Park7, Parn, Parp10, Parp11, Parp12, Parp2, Parp3, Parp4, Parp6, Parp8, Parp9,
Parpbp, Pars2, Parvg, Pask, Pate2, Patl1, Patz1, Pawr, Pax2, Pax5, Pax6, Paxbp1, Paxip1, Paxx, Pbk, Pbld1, Pbld2, Pbrm1, Pbx1, Pbx2, Pbx4, Pcbp1, Pcbp2, Pcbp3, Pccb,
Pcdh17, Pcdhgc3, Pced1a, Pcf11, Pcgf1, Pcgf3, Pcgf5, Pcgf6, Pcid2, Pcif1, Pclo, Pcm1, Pcmt1, Pcmtd1, Pcmtd2, Pcna, Pcnp, Pcnt, Pcnx3, Pcnx4, Pcolce, Pcsk1n, Pcsk4, Pcsk7, Pctp,
Pcx, Pcyox1, Pcyox1l, Pcyt1a, Pcyt1b, Pcyt2, Pdap1, Pdcd10, Pdcd11, Pdcd2, Pdcd2l, Pdcd4, Pdcd5, Pdcd6ip, Pdcd7, Pdcl, Pdcl3, Pde12, Pde3b, Pde4a, Pde4d, Pde4dip, Pde5a, Pde7a, Pde9a,
Pdf, Pdgfb, Pdgfc, Pdgfra, Pdha1, Pdhb, Pdhx, Pdia3, Pdia4, Pdia6, Pdik1l, Pdk1, Pdlim1, Pdlim5, Pdlim7, Pdp1, Pdp2, Pdpk1, Pdpr, Pdrg1, Pds5a, Pds5b, Pdss1, Pdss2, Pdxdc1,
Pdxk, Pdxp, Pdzd11, Pdzd2, Pdzd8, Pdzrn3, Pea15a, Peak1, Pebp1, Pecr, Peds1, Pef1, Peg10, Peli1, Peli3, Pelo, Pelp1, Pemt, Penk, Pepd, Pepf, Per1, Per2, Per3, Perp,
Pes1, Pet100, Pet117, Pex1, Pex10, Pex11a, Pex11b, Pex11g, Pex12, Pex13, Pex14, Pex16, Pex19, Pex3, Pex5, Pex6, Pex7, Pfas, Pfdn1, Pfdn2, Pfdn4, Pfdn6, Pfkfb2, Pfkfb3, Pfkfb4,
Pfkl, Pfkp, Pfn1, Pfn2, Pgam1, Pgam5, Pgap1, Pgap2, Pgap3, Pgbd5, Pgd, Pgghg, Pggt1b, Pgk1, Pgls, Pgm2, Pgm2l1, Pgp, Pgpep1, Pgrmc2, Pgs1, Phactr3, Phactr4, Phax, Phb1,
Phb2, Phc2, Phc3, Pheta1, Pheta2, Phf1, Phf12, Phf13, Phf14, Phf20, Phf20l1, Phf21a, Phf21b, Phf23, Phf3, Phf5a, Phf6, Phf7, Phf8, Phip, Phkb, Phkg2, Phlda1, Phlda2, Phlda3,
Phldb1, Phldb2, Phldb3, Phlpp1, Phlpp2, Phospho1, Phospho2, Phpt1, Phrf1, Phtf1, Phtf2, Phyhd1, Phyhipl, Phykpl, Pi4k2a, Pi4k2b, Pi4ka, Pi4kb, Pias1, Pias2, Pias3, Pias4, Picalm, Pick1, Pid1,
Pierce2, Piezo1, Piezo2, Piga, Pigb, Pigc, Pigf, Pigg, Pigh, Pigk, Pigl, Pigm, Pign, Pigo, Pigp, Pigq, Pigt, Pigu, Pigv, Pigw, Pigx, Pigyl, Pigz, Pih1d1, Pih1d2,
Pik3ap1, Pik3c2a, Pik3c3, Pik3ca, Pik3cb, Pik3cd, Pik3ip1, Pik3r1, Pik3r2, Pik3r3, Pikfyve, Pim2, Pim3, Pin1, Pink1, Pinlyp, Pinx1, Pip4k2b, Pip4k2c, Pip4p1, Pip4p2, Pip5k1a, Pip5k1b, Pip5k1c, Pisd,
Pithd1, Pitpnb, Pitpnc1, Pitrm1, Pitx2, Pitx3, Pja2, Pjvk, Pkd1, Pkd2l2, Pkdcc, Pkdrej, Pkia, Pkm, Pkmyt1, Pkn1, Pkn2, Pkn3, Pknox1, Pknox2, Pkp2, Pkp4, Pla2g10, Pla2g12a, Pla2g15,
Pla2g5, Pla2g6, Plaa, Plaat5, Plac8, Plag1, Plagl2, Plat, Plau, Plbd1, Plbd2, Plcb4, Plcg1, Plcl1, Plcxd2, Pld2, Pld3, Pld4, Pld6, Plec, Plekha1, Plekha2, Plekha3, Plekha4, Plekha5,
Plekha7, Plekha8, Plekhb2, Plekhd1, Plekhf1, Plekhf2, Plekhg2, Plekhg3, Plekhg5, Plekhh1, Plekhj1, Plekhm1, Plekhm3, Plekho1, Plekho2, Plet1, Plgrkt, Plin2, Plin3, Plin5, Plk1, Plk2, Plk3, Plk4, Plod1,
Plod2, Plod3, Plpp1, Plpp2, Plpp5, Plpp6, Plppr1, Plppr3, Plrg1, Pls1, Plscr3, Pltp, Plxna1, Plxna2, Plxna3, Plxnb3, Plxnc1, Plxnd1, Pm20d1, Pmaip1, Pml, Pmm1, Pmm2, Pmpca, Pmpcb,
Pms1, Pms2, Pnkd, Pnkp, Pnldc1, Pnma1, Pnma2, Pnn, Pno1, Pnp, Pnpla2, Pnpla6, Pnpla8, Pnpo, Pnpt1, Pnrc1, Pnrc2, Poc1b, Poc5, Podxl, Pofut1, Pofut2, Pogk, Poglut1, Poglut2,
Pogz, Pola2, Pold1, Pold2, Pold3, Poldip2, Poldip3, Pole2, Pole3, Pole4, Polg, Polg2, Polh, Poli, Polk, Poll, Poln, Polq, Polr1a, Polr1d, Polr1e, Polr1f, Polr1h, Polr1has, Polr2a,
Polr2b, Polr2c, Polr2e, Polr2f, Polr2g, Polr2h, Polr2i, Polr2j, Polr2k, Polr2l, Polr2m, Polr3a, Polr3b, Polr3c, Polr3d, Polr3e, Polr3f, Polr3g, Polr3gl, Polr3h, Polr3k, Polrmt, Pom121, Pomp, Pomt1,
Pon2, Pon3, Pop1, Pop4, Pop5, Pop7, Popdc1, Por, Pot1a, Pot1b, Pou2af3, Pou2f1, Pou2f2, Pou3f2, Pou3f3, Pou4f1, Pou4f3, Ppa1, Ppan, Ppara, Ppard, Ppat, Ppcdc, Ppcs, Ppdpf,
Ppfia1, Ppfia3, Ppfibp1, Ppfibp2, Pphln1, Ppia, Ppib, Ppid, Ppif, Ppig, Ppih, Ppil1, Ppil3, Ppil4, Ppil6, Ppip5k1, Ppip5k2, Ppl, Ppm1a, Ppm1b, Ppm1d, Ppm1f, Ppm1g, Ppm1h, Ppm1k,
Ppm1l, Ppm1m, Ppme1, Ppox, Ppp1ca, Ppp1cb, Ppp1cc, Ppp1r10, Ppp1r11, Ppp1r12a, Ppp1r12b, Ppp1r12c, Ppp1r13b, Ppp1r14a, Ppp1r15a, Ppp1r16a, Ppp1r18, Ppp1r1a, Ppp1r2, Ppp1r21, Ppp1r26, Ppp1r35, Ppp1r36dn, Ppp1r37, Ppp1r3c,
Ppp1r3d, Ppp1r3e, Ppp1r3f, Ppp1r7, Ppp1r8, Ppp1r9a, Ppp1r9b, Ppp2ca, Ppp2cb, Ppp2r1a, Ppp2r1b, Ppp2r2d, Ppp2r3a, Ppp2r3c, Ppp2r3d, Ppp2r5a, Ppp2r5b, Ppp2r5d, Ppp2r5e, Ppp3cb, Ppp3cc, Ppp3r1, Ppp4c, Ppp4r2, Ppp4r3a,
Ppp4r3b, Ppp4r4, Ppp5c, Ppp6c, Ppp6r1, Ppp6r3, Pprc1, Ppt2, Ppwd1, Pradc1, Praf2, Prag1, Pramel1, Pramel12, Prc1, Prcc, Prcp, Prdm1, Prdm11, Prdm15, Prdm4, Prdm6, Prdm9, Prdx1, Prdx3,
Prdx5, Preb, Prelid1, Prelid2, Prelid3a, Prelid3b, Prepl, Prex1, Prickle1, Prickle4, Prim1, Prima1, Primpol, Prkaa1, Prkaa2, Prkab1, Prkab2, Prkaca, Prkacb, Prkag1, Prkag2, Prkar1a, Prkar1b, Prkar2a, Prkar2b,
Prkca, Prkcb, Prkcd, Prkce, Prkch, Prkci, Prkcsh, Prkcz, Prkdc, Prkn, Prkra, Prkrip1, Prmt2, Prmt3, Prmt5, Prmt6, Prmt9, Proca1, Prorp, Prorsd1, Proser1, Proser3, Prox1, Prpf18, Prpf19,
Prpf3, Prpf31, Prpf38a, Prpf38b, Prpf39, Prpf4, Prpf40a, Prpf40b, Prpf4b, Prpf6, Prpf8, Prps1, Prps1l3, Prpsap1, Prpsap2, Prr11, Prr12, Prr13, Prr14l, Prr23a2, Prr3, Prr36, Prr5, Prrc1, Prrc2a,
Prrc2b, Prrc2c, Prrg2, Prrg4, Prrt2, Prss32, Prss41, Prss48, Prss50, Prtn3, Prune1, Prxl2a, Prxl2b, Prxl2c, Psap, Psat1, Psen1, Psen2, Psenen, Psip1, Pskh1, Psma1, Psma2, Psma3, Psma4,
Psma5, Psma6, Psma7, Psmb1, Psmb2, Psmb3, Psmb6, Psmb7, Psmb9, Psmc1, Psmc2, Psmc3, Psmc4, Psmc5, Psmc6, Psmd1, Psmd11, Psmd12, Psmd13, Psmd14, Psmd2, Psmd3, Psmd4, Psmd5, Psmd6,
Psmd7, Psmd8, Psmd9, Psme1, Psme2, Psme3, Psme3ip1, Psme4, Psmf1, Psmg1, Psmg2, Psmg3, Psmg4, Pspc1, Psph, Pstk, Ptbp1, Ptbp3, Ptcd1, Ptcd2, Ptcd3, Ptch1, Ptch2, Ptdss2, Pten,
Pter, Ptges, Ptges2, Ptges3, Ptges3l, Ptgfrn, Ptgr2, Ptgr3, Ptgs2, Pth1r, Ptk2, Ptk7, Ptma, Ptov1, Ptp4a1, Ptp4a2, Ptp4a3, Ptpa, Ptpdc1, Ptpn1, Ptpn11, Ptpn12, Ptpn13, Ptpn14, Ptpn2,
Ptpn21, Ptpn23, Ptpn3, Ptpn4, Ptpn5, Ptpn6, Ptpn7, Ptpra, Ptprg, Ptprj, Ptprk, Ptprn2, Ptpro, Ptprr, Ptprs, Ptprt, Ptprz1, Ptrh1, Ptrh2, Pts, Pttg1ip, Pum1, Pum2, Pum3, Pura,
Purb, Purg, Pus1, Pus10, Pus3, Pus7, Pus7l, Pusl1, Pvr, Pwp1, Pwp2, Pwwp2a, Pwwp2b, Pwwp3a, Pxdn, Pxk, Pxn, Pxylp1, Pycr1, Pycr3, Pygb, Pygl, Pygo2, Pym1, Pyurf,
Qars1, Qdpr, Qki, Qng1, Qpctl, Qrich1, Qrsl1, Qser1, Qsox2, Qtgal, Qtman, Qtrt1, Qtrt2, R3hcc1, R3hdm1, R3hdm2, Rab10, Rab11a, Rab11b, Rab11fip1, Rab11fip2, Rab11fip3, Rab11fip4, Rab12, Rab13,
Rab14, Rab15, Rab18, Rab1a, Rab1b, Rab20, Rab21, Rab22a, Rab23, Rab24, Rab26, Rab27a, Rab28, Rab2a, Rab2b, Rab30, Rab31, Rab32, Rab34, Rab35, Rab37, Rab3a, Rab3d, Rab3gap1, Rab3gap2,
Rab3il1, Rab3ip, Rab40c, Rab43, Rab4b, Rab5a, Rab5b, Rab5c, Rab5if, Rab6a, Rab6b, Rab7, Rab8a, Rabac1, Rabep1, Rabep2, Rabepk, Rabgap1, Rabgap1l, Rabgef1, Rabggta, Rabggtb, Rabif, Rabl3, Rabl6
